REACTOME_CYTOSOLIC_SULFONATION_OF_SMALL_MOLECULES
Mus musculus, MSigDB 2026.2.Mm, Reactome pathways

Cytosolic sulfonation of small molecules

Exact source: R-MMU-156584

Members (14):
- Abhd14b (abhydrolase domain containing 14b)
- Bpnt1 (3'(2'), 5'-bisphosphate nucleotidase 1)
- Bpnt2 (3'(2'), 5'-bisphosphate nucleotidase 2)
- Podxl2 (podocalyxin-like 2)
- Sult1a1 (sulfotransferase family 1A, phenol-preferring, member 1)
- Sult1b1 (sulfotransferase family 1B, member 1)
- Sult1c2 (sulfotransferase family, cytosolic, 1C, member 2)
- Sult1e1 (sulfotransferase family 1E, member 1)
- Sult2a2 (sulfotransferase family 2A, dehydroepiandrosterone (DHEA)-preferring, member 2)
- Sult2b1 (sulfotransferase family, cytosolic, 2B, member 1)
- Sult4a1 (sulfotransferase family 4A, member 1)
- Sult6b1 (sulfotransferase family, cytosolic, 6B, member 1)
- Tpst1 (protein-tyrosine sulfotransferase 1)
- Tpst2 (protein-tyrosine sulfotransferase 2)
